# DBX1 (developing brain homeobox 1)

Organism: Homo sapiens
Source: ChEA3 tissue library, pancreas
Content: genes co-expressed with the factor in samples of this tissue

Co-expressed genes (299):
SOX3, HES5, NEUROD4, POU3F2, HOXD4, HOXD3, UNCX, FAM181A, AC009336.19, POU3F4, POU3F3, NEFL, GSX2, CRB2, RFX4, DPYSL5, VANGL2, SOX1, HOXD1, NCAN, SEMA5B, PAX3, PCDH19, CNTN2, NHLH1,
SLC6A5, NEUROG1, IGDCC3, STMN4, MSI1, FGFBP3, SALL1, CNTFR, CELSR2, LRRC4B, SOX2, GFRA1, C2orf69P3, TUBB2B, CAMKV, HOXA4, HOXB1, SAT1, MARCKS, NELL2, SOX21, FRZB, SDK2, SCRT2, DMRT3,
IGF2, FAM131B, LBX1, PHF21B, SLIT1, RP11-325K19.6, SP8, OTP, RP11-216N14.5, LRAT, ZMYM3, HOXC4, MAF, NDNF, IGFBP2, LRCH2, FAM171A2, CDKN1C, BCAM, NHLH2, OR5M3, HS6ST2, RCOR2, AC138647.1, GSTA3,
NRXN3, NRARP, SPSB4, BRSK1, HOXC5, ZIC1, MPPED1, MEGF10, LLGL1, P2RX3, FNDC5, GPR50, TLX3, MEX3B, CRABP1, ADGRB2, RHBDL3, GPC4, LL22NC03-24A12.9, AUTS2, CPZ, TFAP2B, GPM6B, PTPRZ1, RP11-364B14.3,
RPRM, PTPRS, LHX5, DRC1, HOXA1, HOXA5, PHOX2B, BMP3, RP11-344E13.1, MAP3K19, CIMIP2B, GALNT16, CBLIF, WSB1, RP11-815I9.3, SOX11, TTYH1, CLIC5, GPC2, GDF3, CNGA4, LRRC73, MOXD1, IRF2BPL, CECR2,
GRIN3B, WDR86, KRTAP1-3, CRISPLD1, GOLGA2P10, BTG2, LRRN1, ELFN1, DCX, CADM4, PLCL1, TEX26, SETD5, PPP1R3B, GFRA3, TXNIP, CFAP77, CADM3, P2RX4, EGR1, TMEM47, TMEM178A, SLITRK2, IER2, SLC15A2,
ARK2C, C2CD4C, ARID3A, CBARP, RP11-104C4.4, NES, IGDCC4, ROBO3, RP11-179G8.1, PBXIP1, RARB, FOXB1, ZFP36L1, RP5-961K14.1, BOC, MYCL, KDM6B, PLD3, HES1, LCN9, HOXB2, WDR38, HES4, NKX1-1, NEUROG2,
SBK1, DNM1P50, CXXC4, EFS, FREM2, PTCH1, PPP6R2P1, IFT140, PRR5-ARHGAP8, RBM46, CARTPT, AC096582.8, MAGED4, ADGRL3, GLB1, RAD1P2, STOX2, PRKG2, F8A2, CLIC6, KLHL13, HES6, FIGNL2, GREB1, EMID1,
PPP1R2P4, BHLHE23, SERPINF1, ITM2A, ATF3, COL4A5, CASKIN1, MKRN4P, TEKT2, PLP1, PRDM13, OVGP1, PLPPR3, NLGN2, ANKRD66, MYCN, RP11-903H12.5, KCNT2, EVX2, ABHD17AP6, DOT1L, EBF4, HOXA3, EFNB3, HIF3A,
SHROOM2, PURG, CACNG7, PRKAB2, HIC2, RP11-580J4.1, MEIS3, PTPRD, GTF2IP1, ARHGAP42P2, DTX4, FZD2, ACVR2B, C1QL2, NR2F6, NOVA2, FTH1P19, RP11-433A19.2, BNIP5, DLL1, TLCD3B, CIMAP3, CCDC136, TLCD4, NINL,
ADAMTS7, GALM, PDE11A, IER5L, GAREM2, GDF15, GNG3, HSPA2, MID1IP1, HAPLN2, VIPR2, SHD, C17orf107, CFAP126, APC2, TRAV28, OR5AW1P, TMEFF1, FOXJ1, FAM219A, FAR2P1, DENND2A, RFX3, GUCA1A, PRKCG,
NOTCH1, BRSK2, KCNH8, VPS37D, ZNF764, TRH, JPH3, SOX14, CSN1S1, FOXA1, KLHDC8B, CIMIP1, HS3ST4, CRELD1, NACAD, SMTNL2, CCDC60, ACKR3, OR8X1P, TYRO3, ZSCAN18, NR2F1, RND2, PPP2R3B
